# mandibuloacral dysplasia type A lipodystrophy

Organism: Homo sapiens
Source: Rat Genome Database disease ontology annotations
Evidence codes: EXP inferred from experiment; IAGP association of genotype and phenotype

A mandibuloacral dysplasia that has material basis in homozygous or compound heterozygous mutation in the gene encoding lamin A/C (LMNA) on chromosome 1q22 and that is characterized by growth retardation, craniofacial anomalies with mandibular hypoplasia, skeletal abnormalities with progressive osteolysis of the distal phalanges and clavicles, and pigmentary skin changes. The lipodystrophy is characterized by a marked acral loss of fatty tissue with normal or increased fatty tissue in the neck and trunk.

Genes annotated directly (2):
- MMP9 (matrix metallopeptidase 9): EXP from CTD PMID:18554282
- LMNA (lamin A/C): EXP from CTD PMID:12788894; IAGP from ClinVar; IAGP from OMIM; 26 more

Identifier: DOID:0081128
Synonyms: Craniomandibular Dermatodysostosis; lipodystrophy type A associated with mandibuloacral dysplasia; MADA; mandibuloacral dysplasia with type A lipodystrophy; mandibuloacral dysplasia with type A lipodystrophy, atypical
Parent terms: is a mandibuloacral dysplasia; is a lipodystrophy; is a Acro-Osteolysis
